Gene list: PMC7729199-Table 1.XLS-down T Vs C-Unnamed 20
Species: Homo sapiens
Database: Enrichr library Rummagene signatures
Study: PMC7729199
Set type: gene sets mined from supplementary tables of open-access papers
Resource: https://rummagene.com/

Labelled down (263):
TGFBR3L, AQP2, CKMT2, MVP, ADCYAP1, PCSK6, PPT2, HORMAD2, ABCD4, E2F5, SNX31, PAX9, SOCS2, L3MBTL3, DNAJC27, ZFYVE28, TENM4, APPBP2, EIF4E2, ENDOU, KATNIP, BCAR3, AKAP13, PPIC, IRX1,
TEX36, HSPA12A, STARD13, AKT2, BRPF3, HTR4, ZBTB20, MTRF1, HOXC6, LRRC75A, USP38, EIF2B2, ARNT2, VPS51, DPYD, RAI14, NOL4L, SNX27, PRPF31, KRTAP5-10, LINC02210-CRHR1, GAB2, PDE2A, RAB6A, HOXA1,
WDR11, KTI12, OVCH2, RIMS2, OAZ2, PTCH1, MKNK1, RSRP1, PSD4, GRM3, H3C14, IQGAP1, KIF13B, SPATA3, ST6GAL2, MAZ, ATG101, REPIN1, MIF, TMEM200C, FBXL7, DENND2B, ZFHX3, RBM25, SEZ6L,
RAD51, PDCD4, GALNTL6, DDX6, NARS2, KLHL42, TRAF3IP2, CCDC107, MAMDC2, FBXL16, ZP2, MICOS10, CDC20, PLCE1, SLC7A5, FGF12, CD248, WDR24, SNX6, UBXN7, TMOD4, VPS52, P2RX5, ZNRF3, BRD3,
PAGR1, PAN3, B4GALT6, PAX5, TMPRSS6, PCBP3, VPS13A, CEBPA, MICOS10-NBL1, LNPEP, ITFG1, PCNA, DENND4A, GLDN, GPR55, NREP, HOXA11, SEPTIN5, FHDC1, TMEM132C, DHX29, SENP3, STX8, NQO2, GJA5,
RIPK4, UBQLN1, PKNOX2, MATN1, MOB2, SULF2, SLC6A12, GAS6, DNAH5, CCDC178, PPP1R9B, CARD19, GJB4, H3C15, CD82, TRHDE, KLC2, DUT, EIF3J, DDN, VOPP1, GP1BB, UFL1, BCL7A, KIAA1671,
FOLR1, BLK, POLG, STARD4, BCL11A, FAM170B, NHS, LRRC8C, MALRD1, ARL2, CACNA1G, KRTAP5-2, H3C13, FKBP5, TRABD2B, MRPS9, CTNNBIP1, CTNS, RAPGEF3, CFAP61, MAPKAP1, LIPA, UVRAG, NCALD, NXPE3,
SCAMP5, GAB4, ZRANB2, LMX1A, EIF4A1, KIAA1191, TAX1BP3, NEURL1B, MUC20, PLEKHM3, CBR1, DTHD1, CYRIB, GJB3, STPG3, NDUFA11, ODAD2, TOB1, POU2F2, RAB4B, PKD1, CRHR1, UTP14A, PTPN14, PDPK1,
TCF7L1, TBCA, EBF1, SEPTIN9, PIEZO2, TRMT61A, ARHGEF17, SBF2, KRTAP5-7, RNF112, RAB6D, CYFIP2, TIPARP, GAD1, TEDC2, RAPGEF4, KNCN, SEPTIN3, SCNM1, RARRES2, SNX15, HOXC4, SLC28A3, FAS, CFDP1,
MAPK6, SPATA31D3, SLC4A9, TP73, LOXL1, NKX2-2, RAB6C, UTP14C, SLCO4A1, OSER1, NBL1, LCN6, CTSD, LRFN2, TTC22, PRDM16, NAV2, MARCHF11, TXNDC12, ADAMTS17, PDPK2P, SRP14, EGLN2, ZFHX4, FGFR1,
ADAMTS9, RGP1, MDC1, FARP1, GREB1L, EVX1, PTOV1, AASDHPPT, SLIT3, IFT140, MICAL3, ATXN2L, EMC6
